Phenotype: C2-C3 subluxation
Species: Homo sapiens
Database: Human Phenotype Ontology gene annotations
Description: A partial dislocation of the intervertebral joint between the second and third cervical vertebrae.
Identifier: HP:0008456
Parent terms: is a Cervical subluxation

Genes with this phenotype in their diseases (1):
- FLNB (filamin B): spondylocarpotarsal synostosis syndrome (OMIM:272460)
